adult wrapping glial cell
Drosophila melanogaster, FlyBase phenotype annotations (phenotypic class, or the anatomical structure affected)

Glial cell that wraps individual axons within nerves of the adult peripheral nervous system (Chung et al., 2020; Freeman et al., 2015). It is found below the layers formed by perineurial and subperineurial glial cells around the nerves (Chung et al., 2020; Freeman, 2015).

Identifier: FBbt:00051074
Parent terms: is a wrapping glial cell; is a adult PNS glial cell
Child terms with annotated genes: adult marginal nerve wrapping glial cell (4)

Genes whose perturbation gives this phenotype (1):
- ACOX1 (acyl-CoA oxidase 1): Acox1<CR00998-TG4.1> PMID:32169171

Further genes annotated to more specific terms (4):
- Atg16 (Autophagy-related 16)
- Atg5 (Autophagy-related 5)
- Atg8a (Autophagy-related 8a)
- Rubicon (rubicon)
